# chronological lifespan: increased (part 2 of 2)

Organism: Saccharomyces cerevisiae S288C
Source: Saccharomyces Genome Database phenotype annotations

The number of days that a culture remains viable in stationary phase.

Genes whose perturbation gives this phenotype, continued:
- NOT3: null, competitive growth PMID:24586198
- NPR1: null, competitive growth PMID:24586198
- NRT1: null, homozygous diploid, large-scale survey PMID:21447998
- NSR1: null, homozygous diploid, large-scale survey PMID:21447998
- OAF1: null, competitive growth PMID:24586198
- OCA1: null, competitive growth PMID:24586198
- OCA2 (Oca2p): null, competitive growth PMID:24586198
- OCA4: null, competitive growth PMID:24586198
- OCA5: null, competitive growth PMID:24586198
- OM14: null, large-scale survey, one of the top 30 long-lived strains lacking a single nuclear-encoded mitochondrial gene; CLS of 45  PMID:37086368
- OMS1: null, systematic mutation set PMID:29575540
- OPI3: null, competitive growth PMID:24586198
- OPI7: null, competitive growth PMID:24586198
- OPI9: null, competitive growth PMID:24586198
- OPT2: null, competitive growth PMID:24586198
- ORA1: null, homozygous diploid, large-scale survey PMID:21447998
- OST4: null, competitive growth PMID:24586198
- PAC10: null, systematic mutation set PMID:29575540
- PCH2: null, systematic mutation set PMID:20883526
- PCL1: null, competitive growth PMID:24586198
- PCL7: null, systematic mutation set, extended CLS in non-restricted (2%) glucose with >3 days difference compared to wt PMID:20421943
- PCS60 (Pcs60p): null, competitive growth PMID:24586198
- PDA1: null, systematic mutation set PMID:29575540
- PDC5: null, competitive growth PMID:24586198
- PDP3 (Pdp3p): null, systematic mutation set PMID:29575540
- PDR18: null, systematic mutation set, extended CLS in non-restricted (2%) glucose with >3 days difference compared to wt PMID:20421943
- PDX1: null, systematic mutation set PMID:29575540
- PDX3: null, systematic mutation set PMID:20883526
- PEF1: null, systematic mutation set PMID:29575540
- PER33: null, homozygous diploid, large-scale survey PMID:21447998
- PEX10: null, systematic mutation set PMID:29575540
- PEX11: overexpression, classical genetics, stationary phase PMID:31936501
- PEX27: null, classical genetics, caloric restriction, Maximal CLS PMID:36209442
- PEX32: null, systematic mutation set PMID:29575540
- PEX34: overexpression, classical genetics, stationary phase PMID:31936501
- PFK26 (6-phosphofructo-2-kinase): null, competitive growth PMID:24586198
- PGA3: overexpression, classical genetics PMID:19239415
- PHM6: null, homozygous diploid, large-scale survey PMID:21447998
- PHO2: null, systematic mutation set PMID:29575540
- PHO85 (cyclin-dependent serine/threonine-protein kinase PHO85): null, homozygous diploid, large-scale survey PMID:21447998
- PHO89: null, systematic mutation set PMID:20883526
- PIB1: null, systematic mutation set PMID:29575540
- PKH1: null, homozygous diploid, large-scale survey PMID:21447998
- PKH2: null, homozygous diploid, large-scale survey PMID:21447998; null, classical genetics, small but significant increase in CLS PMID:22319457
- PKP1: null, competitive growth PMID:24586198
- PMT2: null, competitive growth PMID:24586198; null, systematic mutation set PMID:29575540
- PMT7: null, competitive growth PMID:24586198
- PNT1: null, systematic mutation set PMID:29575540
- POM34: null, competitive growth PMID:24586198
- PPA2 (inorganic diphosphatase PPA2): null, systematic mutation set PMID:29575540
- PPQ1: null, competitive growth PMID:24586198
- PPZ1: null, competitive growth PMID:24586198; null, systematic mutation set PMID:29575540
- PRE9: null, systematic mutation set PMID:29575540
- PRM10: null, competitive growth PMID:24586198
- PRR1: null, systematic mutation set PMID:29575540
- PRS3: null, systematic mutation set PMID:20883526
- PSK1: null, competitive growth PMID:24586198
- PSR2: null, competitive growth PMID:24586198
- PST2: null, classical genetics PMID:22216232
- PTC6: null, competitive growth PMID:24586198
- PUB1: null, classical genetics PMID:23282100
- PUF3: null, large-scale survey, one of the top 30 long-lived strains lacking a single nuclear-encoded mitochondrial gene; CLS of 44  PMID:37086368
- PUP2: activation, classical genetics PMID:30940569
- PYC2: null, systematic mutation set PMID:29575540
- QCR6: null, systematic mutation set PMID:29575540
- QCR7: null, systematic mutation set PMID:29575540
- QRI7: null, systematic mutation set PMID:29575540
- RAD16: null, competitive growth PMID:24586198
- RAD55: null, systematic mutation set, extended CLS in non-restricted (2%) glucose with >3 days difference compared to wt PMID:20421943
- RAD6 (E2 ubiquitin-conjugating protein RAD6): null, systematic mutation set PMID:29575540
- RAS2 (Ras family GTPase RAS2): null, classical genetics, doubles survival relative to wildtype PMID:12586694; null, systematic mutation set PMID:29575540; null, classical genetics, increased CLS which is further enhanced in a ras2-Δ sir2-Δ double mutant PMID:38029141
- RBG1: null, systematic mutation set PMID:29575540
- RCI37: null, competitive growth PMID:24586198; null, systematic mutation set PMID:29575540
- RCO1: null, competitive growth PMID:24586198
- RCY1: null, classical genetics PMID:24586198; null, competitive growth PMID:24586198
- REG1: null, systematic mutation set PMID:29575540
- RGI2: null, systematic mutation set PMID:29575540
- RGS2: overexpression, classical genetics PMID:21255223
- RGT1: null, systematic mutation set, weaker CLS extension in non-restricted (2%) glucose living 3 days longer than wt PMID:20421943
- RGT2: null, systematic mutation set, weaker CLS extension in non-restricted (2%) glucose living 3 days longer than wt PMID:20421943
- RHO4: null, systematic mutation set PMID:29575540
- RIM101: null, systematic mutation set PMID:29575540
- RIM13: null, systematic mutation set PMID:29575540
- RIM15: null, systematic mutation set PMID:29575540
- RIM20: null, competitive growth PMID:24586198
- RIM21: null, competitive growth PMID:24586198
- RIM8: null, systematic mutation set, weaker CLS extension in non-restricted (2%) glucose living 3 days longer than wt PMID:20421943; null, competitive growth PMID:24586198
- RIM9: null, systematic mutation set PMID:29575540
- RKR1: overexpression, classical genetics, plasmid-based duplication of RKR1 increases viability in aneuploid cells that exhibit shortened life PMID:41248159
- RMD1 (Rmd1p): null, systematic mutation set PMID:29575540
- RMD9: overexpression, classical genetics, increase in CLS relative to wt PMID:38713053
- RNH201: null, systematic mutation set PMID:20883526
- RNH202: null, systematic mutation set PMID:29575540
- RPA14: null, competitive growth PMID:24586198
- RPH1: null, classical genetics, SDC with 2% glucose, CLS is extended relative to wt in glucose-containing media; similar results in W303, and in conditio PMID:37796660
- RPL11B: null, homozygous diploid, large-scale survey PMID:21447998
- RPL13A: null, competitive growth PMID:24586198
- RPL16B: null, competitive growth PMID:24586198
- RPL17B: null, systematic mutation set PMID:29575540
- RPL19A (60S ribosomal protein eL19 RPL19A): null, homozygous diploid, large-scale survey PMID:21447998
- RPL19B (60S ribosomal protein eL19 RPL19B): null, homozygous diploid, large-scale survey PMID:21447998; null, systematic mutation set PMID:29575540
- RPL23A (60S ribosomal protein uL14 RPL23A): null, competitive growth PMID:24586198
- RPL27A: null, homozygous diploid, large-scale survey PMID:21447998
- RPL27B: null, competitive growth PMID:24586198
- RPL2B: null, systematic mutation set PMID:29575540
- RPL34B: null, systematic mutation set PMID:29575540
- RPL35B (60S ribosomal protein uL29 RPL35B): null, competitive growth PMID:24586198
- RPL37B: null, homozygous diploid, large-scale survey PMID:21447998
- RPL38: null, competitive growth PMID:24586198
- RPL40A: null, systematic mutation set PMID:29575540
- RPL40B: null, systematic mutation set PMID:29575540
- RPL41B: null, systematic mutation set PMID:29575540
- RPL43B: null, competitive growth PMID:24586198
- RPL6B: null, competitive growth PMID:24586198
- RPL8B: null, systematic mutation set PMID:29575540
- RPL9A: null, homozygous diploid, large-scale survey PMID:21447998
- RPS0B: null, homozygous diploid, large-scale survey PMID:21447998
- RPS10B (40S ribosomal protein eS10 RPS10B): null, classical genetics PMID:24586198; null, competitive growth PMID:24586198
- RPS11B: null, competitive growth PMID:24586198
- RPS14A: null, competitive growth PMID:24586198
- RPS17B: null, competitive growth PMID:24586198
- RPS18B (40S ribosomal protein uS13 RPS18B): null, classical genetics PMID:24586198; null, competitive growth PMID:24586198
- RPS19B: null, competitive growth PMID:24586198
- RPS1A: null, competitive growth PMID:24586198
- RPS21A: null, competitive growth PMID:24586198
- RPS22A: null, classical genetics PMID:24586198
- RPS24A: null, competitive growth PMID:24586198
- RPS27A: null, competitive growth PMID:24586198
- RPS27B: null, homozygous diploid, large-scale survey PMID:21447998
- RPS28B: null, competitive growth PMID:24586198
- RPS29A: null, competitive growth PMID:24586198
- RPS29B: null, competitive growth PMID:24586198
- RPS4B: null, homozygous diploid, large-scale survey PMID:21447998; null, classical genetics PMID:24586198; null, competitive growth PMID:24586198
- RPS6B: null, competitive growth PMID:24586198
- RPS7B: null, competitive growth PMID:24586198
- RPS8A: null, systematic mutation set PMID:29575540
- RQC1: overexpression, classical genetics, plasmid-based duplication of RQC1 increases viability in aneuploid cells that exhibit shortened life PMID:41248159
- RRG8: null, systematic mutation set PMID:29575540
- RRP8: null, competitive growth PMID:24586198
- RRT7: null, systematic mutation set PMID:29575540
- RSA3: null, competitive growth PMID:24586198
- RSF2: null, systematic mutation set PMID:29575540
- RSR1: null, systematic mutation set PMID:29575540
- RTT10 (tRNA (34-2'-O)-methyltransferase regulator RTT10): null, systematic mutation set PMID:29575540
- SAC6: null, systematic mutation set PMID:29575540
- SAS2: null, classical genetics, standard laboratory conditions PMID:22738658
- SAS3: null, classical genetics, survival increased during early aging (day 5-15); prosurvival effect reduced by addition of sperimid PMID:19801973
- SAS4: null, systematic mutation set, weaker CLS extension in non-restricted (2%) glucose living 3 days longer than wt PMID:20421943
- SAW1: null, competitive growth PMID:24586198
- SAY1: null, competitive growth PMID:24586198
- SCH9: unspecified, classical genetics, 30% increase in mean lifespan PMID:11292860; null, classical genetics PMID:17710147; null, classical genetics PMID:21076178; 4 more
- SDH2: null, systematic mutation set PMID:29575540
- SDS23: null, systematic mutation set, extended CLS in non-restricted (2%) glucose with >3 days difference compared to wt PMID:20421943; null, systematic mutation set PMID:29575540
- SEC22: null, systematic mutation set PMID:29575540
- SER2: null, classical genetics PMID:41539564
- SET4: null, competitive growth PMID:24586198
- SGF11: null, competitive growth PMID:24586198
- SGS1: null, homozygous diploid, large-scale survey PMID:21447998
- SHH3: null, systematic mutation set PMID:29575540
- SHH4: null, systematic mutation set PMID:29575540
- SHM1: null, systematic mutation set, weaker CLS extension in non-restricted (2%) glucose living 3 days longer than wt PMID:20421943
- SHM2: null, systematic mutation set, extended CLS in non-restricted (2%) glucose with >3 days difference compared to wt PMID:20421943
- SHR5: null, competitive growth PMID:24586198
- SHU1: null, competitive growth PMID:24586198
- SHY1: null, systematic mutation set PMID:29575540
- SIP1: null, systematic mutation set, weaker CLS extension in non-restricted (2%) glucose living 3 days longer than wt PMID:20421943
- SIP2: null, systematic mutation set, weaker CLS extension in non-restricted (2%) glucose living 3 days longer than wt PMID:20421943
- SIR1: null, systematic mutation set PMID:29575540
- SIR2: null, classical genetics, caloric restriction, extends lifespan in calorically restricted cultures PMID:16286010; null, systematic mutation set, weaker CLS extension in non-restricted (2%) glucose living 3 days longer than wt PMID:20421943; null, classical genetics, standard laboratory conditions PMID:22738658; 4 more
- SIR4: null, systematic mutation set, weaker CLS extension in non-restricted (2%) glucose living 3 days longer than wt PMID:20421943
- SIT4: null, classical genetics, under both caloric restriction and non-restriction conditions PMID:21707788
- SIW14: null, competitive growth PMID:24586198; null, systematic mutation set PMID:29575540; null, classical genetics, increased survival from day 2 to day 14 relative to wt, and less variation PMID:31848224
- SKI2: null, systematic mutation set PMID:29575540
- SKO1: null, competitive growth PMID:24586198
- SLG1: null, homozygous diploid, large-scale survey PMID:21447998
- SLM4: null, systematic mutation set PMID:29575540
- SLM6: null, homozygous diploid, large-scale survey PMID:21447998; null, competitive growth PMID:24586198; null, systematic mutation set PMID:29575540
- SLX9: null, competitive growth PMID:24586198
- SNA3: null, classical genetics PMID:22216232
- SNF3: null, systematic mutation set, weaker CLS extension in non-restricted (2%) glucose living 3 days longer than wt PMID:20421943
- SNX3: null, systematic mutation set, weaker CLS extension in non-restricted (2%) glucose living 3 days longer than wt PMID:20421943
- SOD1: overexpression, classical genetics, minor increase relative to wildtype; overexpression of both SOD1 and SOD2 increases lifespan by 33% PMID:12586694
- SOD2: overexpression, classical genetics, minor increase relative to wildtype; overexpression of both SOD1 and SOD2 increases lifespan by 33% PMID:12586694
- SOK1: null, homozygous diploid, large-scale survey PMID:21447998
- SOL4: null, systematic mutation set PMID:29575540
- SPG1 (Spg1p): null, competitive growth PMID:24586198
- SPG3: null, competitive growth PMID:24586198
- SPG4: null, systematic mutation set PMID:29575540
- SPG5 (Spg5p): null, competitive growth PMID:24586198
- SPO1: null, competitive growth PMID:24586198
- SPO22: null, systematic mutation set, extended CLS in non-restricted (2%) glucose with >3 days difference compared to wt PMID:20421943; null, systematic mutation set PMID:29575540
- SPO77: null, competitive growth PMID:24586198
- SPS2: null, competitive growth PMID:24586198
- SPT10: null, classical genetics, standard winemaking conditions PMID:22738658
- SPT20: null, homozygous diploid, large-scale survey PMID:21447998
- SPT3 (transcriptional regulator SPT3): null, homozygous diploid, large-scale survey PMID:21447998
- SSA1: null, homozygous diploid, large-scale survey PMID:21447998; null, systematic mutation set PMID:29575540
- SSA3: null, systematic mutation set PMID:20883526
- SSC1: null, heterozygous diploid PMID:27346163
- SSF1: null, competitive growth PMID:24586198; null, systematic mutation set PMID:29575540
- SSN3: null, systematic mutation set PMID:29575540
- STB5: null, systematic mutation set PMID:29575540
- STB6: null, systematic mutation set PMID:29575540
- STE3: null, homozygous diploid, increased longevity relative to wt PMID:36510662
- STF1: null, systematic mutation set PMID:29575540
- STF2: null, competitive growth PMID:24586198
- STP1: null, systematic mutation set PMID:29575540
- SUB1: null, homozygous diploid, large-scale survey PMID:21447998
- SUE1: null, competitive growth PMID:24586198
- SWC3: null, systematic mutation set, extended CLS in non-restricted (2%) glucose with >3 days difference compared to wt PMID:20421943; null, competitive growth PMID:24586198
- SWC5: null, competitive growth PMID:24586198
- SWF1: null, competitive growth PMID:24586198
- SWI4: null, homozygous diploid, large-scale survey PMID:21447998
- SWR1: null, competitive growth PMID:24586198
- SYH1: null, homozygous diploid, large-scale survey PMID:21447998
- SYM1: null, large-scale survey, one of the top 30 long-lived strains lacking a single nuclear-encoded mitochondrial gene; CLS of 49  PMID:37086368
- TCB3: null, classical genetics PMID:22216232
- TDP1: null, competitive growth PMID:24586198
- TEC1: null, competitive growth PMID:24586198
- TED1: null, homozygous diploid, large-scale survey PMID:21447998
- TEF4: null, competitive growth PMID:24586198; null, systematic mutation set PMID:29575540
- TGL3: null, systematic mutation set, extended CLS in non-restricted (2%) glucose with >3 days difference compared to wt PMID:20421943
- TGL5: null, homozygous diploid, large-scale survey PMID:21447998
- THI3: null, systematic mutation set PMID:29575540
- THP2: null, competitive growth PMID:24586198
- TIR3: null, systematic mutation set PMID:29575540
- TIS11: null, competitive growth PMID:24586198
- TLG2: null, homozygous diploid, large-scale survey PMID:21447998
- TMA23: null, homozygous diploid, large-scale survey PMID:21447998
- TMC1: null, systematic mutation set PMID:29575540
- TOM5: null, homozygous diploid, large-scale survey PMID:21447998; null, systematic mutation set PMID:29575540
- TOM70: null, large-scale survey, one of the top 30 long-lived strains lacking a single nuclear-encoded mitochondrial gene; CLS of 43  PMID:37086368
- TOP1: null, competitive growth PMID:24586198
- TOR1: null, systematic mutation set, extended CLS in non-restricted (2%) glucose with >3 days difference compared to wt PMID:20421943; null, classical genetics PMID:21076178; null, classical genetics, SD + 2% glucose PMID:29273704; 3 more
- TOS8 (Tos8p): null, competitive growth PMID:24586198
- TPC1: null, systematic mutation set PMID:29575540
- TPK3: null, competitive growth PMID:24586198
- TPS3: null, classical genetics, calorie restriction (YP medium with 0.2% glucose) PMID:22783207
- TRF5: null, systematic mutation set PMID:29575540
- TRM12: null, competitive growth PMID:24586198
- TRM3: null, competitive growth PMID:24586198
- TRM7: null, systematic mutation set PMID:29575540
- TRP1 (phosphoribosylanthranilate isomerase TRP1): null, competitive growth PMID:24586198
- TRP5 (tryptophan synthase TRP5): null, homozygous diploid, large-scale survey PMID:21447998
- TSL1: null, classical genetics, calorie restriction (YP medium with 0.2% glucose) PMID:22783207
- TSR2: null, competitive growth PMID:24586198
- UAF30: null, systematic mutation set, extended CLS in non-restricted (2%) glucose with >3 days difference compared to wt PMID:20421943
- UBA4: null, homozygous diploid, large-scale survey PMID:21447998
- UBC12: null, systematic mutation set PMID:20883526
- UBC4: null, competitive growth PMID:24586198
- UBC5: null, systematic mutation set PMID:29575540
- UBP14: null, systematic mutation set PMID:29575540
- UBP8: null, competitive growth PMID:24586198
- UBR1: null, systematic mutation set PMID:29575540
- UBX4 (Ubx4p): null, systematic mutation set PMID:29575540
- UBX6: null, competitive growth PMID:24586198
- UBX7: null, systematic mutation set PMID:29575540
- UCC1: null, systematic mutation set PMID:29575540
- UFD2: null, systematic mutation set PMID:29575540
- UGA1: null, systematic mutation set PMID:20883526
- UGA2: null, systematic mutation set PMID:29575540
- ULS1: null, systematic mutation set PMID:29575540
- UME1: null, systematic mutation set PMID:29575540
- UNG1: null, competitive growth PMID:24586198
- UPS2: null, large-scale survey, one of the top 30 long-lived strains lacking a single nuclear-encoded mitochondrial gene; CLS of 52  PMID:37086368
- UPS3: null, large-scale survey, one of the top 30 long-lived strains lacking a single nuclear-encoded mitochondrial gene; CLS of 45  PMID:37086368
- USV1: null, systematic mutation set, weaker CLS extension in non-restricted (2%) glucose living 3 days longer than wt PMID:20421943
- VAC17: null, systematic mutation set PMID:29575540
- VAC7: null, systematic mutation set PMID:29575540
- VAC8: null, classical genetics, glucose (10%), improved survival during stress induced by glucose overload induced acceleration of chronological ag PMID:40756896
- VAM3: null, systematic mutation set PMID:29575540
- VID22: null, competitive growth PMID:24586198
- VLD1: null, systematic mutation set PMID:29575540
- VPH1: null, homozygous diploid, large-scale survey PMID:21447998
- VPR1: null, competitive growth PMID:24586198
- VPS1: null, homozygous diploid, large-scale survey PMID:21447998
- VPS20: null, homozygous diploid, large-scale survey PMID:21447998
- VPS25: null, homozygous diploid, large-scale survey PMID:21447998
- VPS29: null, systematic mutation set PMID:29575540
- VPS35: null, systematic mutation set PMID:29575540
- VPS45: null, systematic mutation set PMID:29575540
- VPS5: null, systematic mutation set, extended CLS in non-restricted (2%) glucose with >3 days difference compared to wt PMID:20421943
- VPS51: null, homozygous diploid, large-scale survey PMID:21447998; null, systematic mutation set PMID:29575540
- VPS70: null, systematic mutation set, extended CLS in non-restricted (2%) glucose with >3 days difference compared to wt PMID:20421943
- VPS75: null, systematic mutation set, extended CLS in non-restricted (2%) glucose with >3 days difference compared to wt PMID:20421943; null, competitive growth PMID:24586198
- VPS8 (CORVET complex membrane-binding subunit VPS8): null, systematic mutation set PMID:29575540
- WHI5 (transcriptional repressor WHI5): null, competitive growth PMID:24586198
- WSC3: null, competitive growth PMID:24586198; null, systematic mutation set PMID:29575540
- WSS1: null, systematic mutation set PMID:29575540
- WTM2: null, competitive growth PMID:24586198
- YAK1: null, competitive growth PMID:24586198
- YAL056C-A: null, competitive growth PMID:24586198
- YAP1801: null, homozygous diploid, large-scale survey PMID:21447998; null, competitive growth PMID:24586198
- YAP7: null, systematic mutation set PMID:29575540
- YBL083C: null, competitive growth PMID:24586198
- YBL094C: null, competitive growth PMID:24586198
- YBR174C: null, systematic mutation set PMID:29575540
- YBR178W: null, systematic mutation set PMID:29575540
- YBR219C: null, systematic mutation set PMID:29575540
- YBR242W: null, large-scale survey, one of the top 30 long-lived strains lacking a single nuclear-encoded mitochondrial gene; CLS of 50  PMID:37086368
- YBR292C: null, systematic mutation set PMID:29575540
- YCR050C: null, competitive growth PMID:24586198
- YDL026W: null, competitive growth PMID:24586198
- YDL032W: null, systematic mutation set PMID:29575540
- YDL041W: null, homozygous diploid, large-scale survey PMID:21447998
- YDL068W: null, systematic mutation set PMID:29575540
- YDL187C: null, competitive growth PMID:24586198; null, systematic mutation set PMID:29575540
- YDL241W: null, systematic mutation set PMID:29575540
- YDR061W: null, systematic mutation set PMID:29575540
- YDR250C: null, systematic mutation set PMID:29575540
- YDR541C (carbonyl reductase (NADPH-dependent)): null, homozygous diploid, large-scale survey PMID:21447998
- YEH2: null, competitive growth PMID:24586198
- YEL068C (uncharacterized protein): null, systematic mutation set PMID:29575540
- YER181C: null, competitive growth PMID:24586198
- YER187W: null, competitive growth PMID:24586198
- YFR035C: null, systematic mutation set PMID:29575540
- YGL034C (uncharacterized protein): null, competitive growth PMID:24586198
- YGR022C: null, competitive growth PMID:24586198
- YGR050C: null, competitive growth PMID:24586198
- YGR122W: null, competitive growth PMID:24586198
- YGR130C (uncharacterized protein): null, classical genetics PMID:22216232
- YGR237C: null, systematic mutation set PMID:29575540
- YHL005C: null, systematic mutation set PMID:29575540
- YIL089W: null, competitive growth PMID:24586198
- YIL092W: null, competitive growth PMID:24586198
- YIL163C: null, systematic mutation set PMID:29575540
- YIL165C: null, competitive growth PMID:24586198
- YIP3 (Yip3p): null, systematic mutation set PMID:29575540
- YIR016W: null, systematic mutation set PMID:29575540
- YJL107C: null, homozygous diploid, large-scale survey PMID:21447998
- YJL182C: null, systematic mutation set PMID:29575540
- YJR037W: null, systematic mutation set PMID:29575540
- YJR128W: null, systematic mutation set PMID:29575540
- YKL030W: null, competitive growth PMID:24586198
- YKL069W: null, systematic mutation set PMID:29575540
- YLH47: null, large-scale survey, one of the top 30 long-lived strains lacking a single nuclear-encoded mitochondrial gene; CLS of 44  PMID:37086368
- YLL047W: null, competitive growth PMID:24586198
- YLR112W (uncharacterized protein): null, competitive growth PMID:24586198
- YLR217W: null, competitive growth PMID:24586198
- YLR255C (uncharacterized protein): null, systematic mutation set PMID:29575540
- YLR278C: null, competitive growth PMID:24586198
- YLR296W: null, systematic mutation set PMID:29575540
- YLR349W: null, systematic mutation set PMID:29575540
- YLR374C: null, competitive growth PMID:24586198
- YLR402W: null, homozygous diploid, large-scale survey PMID:21447998
- YLR434C: null, competitive growth PMID:24586198
- YME1: null, systematic mutation set PMID:29575540
- YML101C-A: null, competitive growth PMID:24586198
- YML108W (uncharacterized protein): null, competitive growth PMID:24586198
- YNL046W: null, competitive growth PMID:24586198
- YNL089C: null, competitive growth PMID:24586198
- YNL095C: null, competitive growth PMID:24586198
- YNL109W: null, competitive growth PMID:24586198
- YNL205C: null, competitive growth PMID:24586198
- YNR064C: null, systematic mutation set PMID:29575540
- YOR111W: null, systematic mutation set PMID:29575540
- YOR139C: null, competitive growth PMID:24586198
- YOR277C: null, systematic mutation set PMID:29575540
- YOR331C: null, systematic mutation set PMID:29575540
- YOR345C: null, competitive growth PMID:24586198
- YPL062W: null, competitive growth PMID:24586198
- YPL205C: null, systematic mutation set PMID:29575540
- YPL247C (uncharacterized protein): null, competitive growth PMID:24586198
- YPR050C: null, systematic mutation set PMID:29575540
- YPR092W: null, systematic mutation set PMID:29575540
- YPR096C: null, systematic mutation set PMID:29575540
- YPR130C: null, systematic mutation set PMID:29575540
- YPR170C: null, competitive growth PMID:24586198
- YPT11: null, competitive growth PMID:24586198
- YPT6: null, homozygous diploid, large-scale survey PMID:21447998
- YTA7: null, systematic mutation set PMID:20883526; null, systematic mutation set PMID:29575540
- YVH1: null, homozygous diploid, large-scale survey PMID:21447998
- ZDS2: null, competitive growth PMID:24586198
- ZWF1: null, systematic mutation set, weaker CLS extension in non-restricted (2%) glucose living 3 days longer than wt PMID:20421943

Further genes annotated to more specific terms (11):
APN1, APN2, BXI1, COX6, NDI1, OGG1, RAD1, RAD51, SSE1, TIM8, VPS71

Child terms with annotated genes: chronological lifespan: increased (gamma-aminobutyric acid) (7); chronological lifespan: increased (glutamine) (6); chronological lifespan: increased (astaxanthin) (5); chronological lifespan: increased (spermidine) (3); chronological lifespan: increased (menadione) (1); chronological lifespan: increased (tunicamycin) (1); chronological lifespan: increased (glycerol) (1); chronological lifespan: increased (ginsenoside Rg1) (1)
